15126347-Table3
Homo sapiens, Harmonizome dataset GeneSigDB Published Gene Signatures

Study: PMID:15126347
Link: http://genesigdb.org/genesigdb/signaturedetail.jsp?signatureId=15126347-Table3
Set type: PubMedID
Association: gene-PubMedID associations by PubMedID of publication reporting gene signature
Measurement: association by data aggregation

Genes (54):
- AURKA (aurora kinase A)
- PPP2R1A (protein phosphatase 2 scaffold subunit Aalpha)
- CCNH (cyclin H)
- MCM5 (minichromosome maintenance complex component 5)
- ARID4A (AT-rich interaction domain 4A)
- PRKDC (protein kinase, DNA-activated, catalytic subunit)
- ETV6 (ETS variant transcription factor 6)
- GABRA2 (gamma-aminobutyric acid type A receptor subunit alpha2)
- TOP2A (DNA topoisomerase II alpha)
- MYC (MYC proto-oncogene, bHLH transcription factor)
- NSF (N-ethylmaleimide sensitive factor, vesicle fusing ATPase)
- CXCL3 (C-X-C motif chemokine ligand 3)
- CYP4A11 (cytochrome P450 family 4 subfamily A member 11)
- DUSP9 (dual specificity phosphatase 9)
- MPL (MPL proto-oncogene, thrombopoietin receptor)
- PSMB1 (proteasome 20S subunit beta 1)
- NCAM1 (neural cell adhesion molecule 1)
- CDK8 (cyclin dependent kinase 8)
- DAXX (death domain associated protein)
- TP53 (tumor protein p53)
- ALDH1A1 (aldehyde dehydrogenase 1 family member A1)
- RHEB (Ras homolog, mTORC1 binding)
- CCND1 (cyclin D1)
- LHX1 (LIM homeobox 1)
- AKT2 (AKT serine/threonine kinase 2)
- REL (REL proto-oncogene, NF-kB subunit)
- THBS2 (thrombospondin 2)
- PMS2 (PMS1 homolog 2, mismatch repair system component)
- CTNND1 (catenin delta 1)
- NFIB (nuclear factor I B)
- TEAD2 (TEA domain transcription factor 2)
- KIF17 (kinesin family member 17)
- MKI67 (marker of proliferation Ki-67)
- NRAS (NRAS proto-oncogene, GTPase)
- CCNB1 (cyclin B1)
- MAPK6 (mitogen-activated protein kinase 6)
- STMN1 (stathmin 1)
- INPP5D (inositol polyphosphate-5-phosphatase D)
- ARHGDIA (Rho GDP dissociation inhibitor alpha)
- NFATC3 (nuclear factor of activated T cells 3)
- NFRKB (nuclear factor related to kappaB binding protein)
- TUBG1 (tubulin gamma 1)
- ERBB3 (erb-b2 receptor tyrosine kinase 3)
- IL13RA2 (interleukin 13 receptor subunit alpha 2)
- KMT2A (lysine methyltransferase 2A)
- YWHAG (tyrosine 3-monooxygenase/tryptophan 5-monooxygenase activation protein gamma)
- TNFRSF11A (TNF receptor superfamily member 11a)
- CDKN2D (cyclin dependent kinase inhibitor 2D)
- MGMT (O-6-methylguanine-DNA methyltransferase)
- AOX1 (aldehyde oxidase 1)
- NR4A2 (nuclear receptor subfamily 4 group A member 2)
- SOX4 (SRY-box transcription factor 4)
- MAPK1 (mitogen-activated protein kinase 1)
- CYP4B1 (cytochrome P450 family 4 subfamily B member 1)
